# GO0005680 anaphase promoting complex

Organism: Mus musculus
Source: miEAA, miRWalk GO mature

microRNAs (6):
mmu-miR-136-5p, mmu-miR-15a-5p, mmu-miR-324-3p, mmu-miR-425-5p, mmu-miR-483-3p, mmu-miR-758-3p
